# tyrosinase activity

Organism: Caenorhabditis elegans
Source: Gene Ontology annotations
Aspect: molecular function
Evidence codes: IBA biological aspect of ancestor

Catalysis of the reaction: L-tyrosine + O2 = L-DOPAquinone + H2O. This reaction can use both monophenols (such as tyrosine) and catechols (o-diphenols) as substrates.

Genes annotated directly: enables, IBA (6):
- tyr-1 (Putative tyrosinase-like protein tyr-1)
- tyr-2 (ShKT domain-containing protein)
- tyr-3 (Putative tyrosinase-like protein tyr-3)
- tyr-4 (ShKT domain-containing protein)
- tyr-5 (Tyrosinase copper-binding domain-containing protein)
- tyr-6 (Tyrosinase copper-binding domain-containing protein)

Identifier: GO:0004503
Synonyms: L-tyrosine monooxygenase activity; monophenol monooxygenase activity; monophenol oxygenase
Parent terms: is a oxidoreductase activity, acting on paired donors, with incorporation or reduction of molecular oxygen, another compound as one donor, and incorporation of one atom of oxygen
